Organism: Canis lupus familiaris
Source: Gene Ontology annotations
Aspect: cellular component
Evidence codes: IEA electronic annotation

Genes annotated directly (2):
- CEP152 (centrosomal protein 152): located in, IEA
- PLK4 (polo like kinase 4): located in, IEA

GO term: procentriole
A cellular structure that is the site of a developing centriole, which will become a microtubule organizing center. During the canonical pathway of centriole duplication that occurs during the cell division cycle, procentrioles grow at the proximal ends of both mother and daughter centrioles. In the newly divided cells, the original mother and daughter centrioles become mother centrioles while the procentrioles become the new daughter centrioles. Procentrioles can also arise from de novo pathways that occur in multiciliated cells. In ciliated epithelial cells, numerous procentrioles arise form electron dense material referred to as fibrous granules and deuterosomes. The pathway of procentriole formation in multiciliated protists appears to be similar to that in mammalian multiciliated epithelium. In sperm of primitive land plants, multiple procentrioles are formed from a blepharoplast giving rise to multicilated sperm cells.
Identifier: GO:0120098
Parent terms: is a cellular anatomical structure; part of cytoplasm
